# PMC10273900-pat-0090-0166-s01.pdf-20-TP53 TP53

Organism: Homo sapiens
Source: Enrichr library Rummagene transcription factors
Set type: gene sets mined from supplementary tables of open-access papers
Resource: https://rummagene.com/

Genes (11):
APC, BRAF, ERBB2, KRAS, MET, NRAS, PIK3CA, PTEN, SMAD4, SMO, TP53

Study: PMC10273900
